Organism: Homo sapiens
Source: miEAA, miRBase Seed family mature

microRNAs (7):
- hsa-miR-130a-3p
- hsa-miR-130b-3p
- hsa-miR-301a-3p
- hsa-miR-301b-3p
- hsa-miR-3666
- hsa-miR-4295
- hsa-miR-454-3p

microRNA set: AGUGCAA
